GO term: monoatomic ion transmembrane transporter activity
Species: Danio rerio
Database: Gene Ontology annotations
Description: Enables the transfer of an ion from one side of a membrane to the other.
Identifier: GO:0015075
Synonyms: ion transporter activity
Parent terms: is a transmembrane transporter activity
Child terms with annotated genes: monoatomic ion channel activity (366); monoatomic cation transmembrane transporter activity (450); monoatomic anion transmembrane transporter activity (99); active monoatomic ion transmembrane transporter activity (44)
Aspect: molecular function
Further genes annotated only to more specific terms: 551
Evidence codes: IDA direct assay; IEA electronic annotation

Genes annotated directly (1):
- slc26a5 (solute carrier family 26 member 5): enables, IDA PMID:17272340

Genes annotated directly: enables, IEA (5):
sfxn5a, sfxn2, slc5a6a, sfxn5b, sfxn4
